Organism: Rattus norvegicus
Source: miEAA, GO Annotations indirect mature

microRNAs (4):
rno-miR-181c-5p, rno-miR-27a-3p, rno-miR-21-5p, rno-miR-199a-5p

microRNA set: regulation of tumor necrosis factor production (GO:0032680)
